microRNA set: PNRC1
Species: Homo sapiens
Database: miEAA, miRTarBase mature

microRNAs (121):
hsa-let-7a-5p hsa-miR-100-5p hsa-miR-106a-3p hsa-miR-106a-5p hsa-miR-106b-5p hsa-miR-122-5p hsa-miR-1226-3p hsa-miR-1250-3p hsa-miR-1250-5p hsa-miR-129-5p hsa-miR-1295b-5p hsa-miR-1304-3p hsa-miR-130a-3p hsa-miR-130b-3p hsa-miR-150-5p hsa-miR-17-5p hsa-miR-186-3p hsa-miR-1912-3p hsa-miR-199a-3p hsa-miR-199b-3p hsa-miR-19a-3p hsa-miR-19b-3p hsa-miR-204-5p hsa-miR-20a-5p hsa-miR-20b-5p
hsa-miR-211-5p hsa-miR-222-5p hsa-miR-26a-5p hsa-miR-26b-5p hsa-miR-301a-3p hsa-miR-301b-3p hsa-miR-302a-3p hsa-miR-302b-3p hsa-miR-302c-3p hsa-miR-302d-3p hsa-miR-302e hsa-miR-3129-5p hsa-miR-3130-5p hsa-miR-3148 hsa-miR-3151-3p hsa-miR-3153 hsa-miR-3201 hsa-miR-329-3p hsa-miR-335-3p hsa-miR-335-5p hsa-miR-362-3p hsa-miR-3666 hsa-miR-3667-3p hsa-miR-3677-5p hsa-miR-3680-5p
hsa-miR-372-3p hsa-miR-373-3p hsa-miR-3941 hsa-miR-423-5p hsa-miR-4267 hsa-miR-4295 hsa-miR-4307 hsa-miR-4425 hsa-miR-4482-5p hsa-miR-454-3p hsa-miR-466 hsa-miR-4668-5p hsa-miR-4671-3p hsa-miR-4672 hsa-miR-4685-5p hsa-miR-4731-5p hsa-miR-4791 hsa-miR-489-3p hsa-miR-5088-3p hsa-miR-5089-5p hsa-miR-512-3p hsa-miR-513c-5p hsa-miR-514b-5p hsa-miR-519d-3p hsa-miR-520a-3p
hsa-miR-520b-3p hsa-miR-520c-3p hsa-miR-520d-3p hsa-miR-520e-3p hsa-miR-520g-3p hsa-miR-520h hsa-miR-526b-3p hsa-miR-548ac hsa-miR-548ae-3p hsa-miR-548ah-3p hsa-miR-548aj-3p hsa-miR-548am-3p hsa-miR-548aq-3p hsa-miR-548av-3p hsa-miR-548bb-3p hsa-miR-548d-3p hsa-miR-548g-3p hsa-miR-548h-3p hsa-miR-548j-3p hsa-miR-548x-3p hsa-miR-548z hsa-miR-5582-3p hsa-miR-5589-5p hsa-miR-5591-3p hsa-miR-5696
hsa-miR-578 hsa-miR-579-3p hsa-miR-603 hsa-miR-619-5p hsa-miR-6506-5p hsa-miR-664b-3p hsa-miR-6733-5p hsa-miR-6735-3p hsa-miR-6739-5p hsa-miR-6750-3p hsa-miR-6807-5p hsa-miR-6837-5p hsa-miR-6849-3p hsa-miR-6854-5p hsa-miR-6871-5p hsa-miR-6872-3p hsa-miR-7113-5p hsa-miR-8485 hsa-miR-93-5p hsa-miR-936 hsa-miR-98-5p
